increased cellular sensitivity to ultraviolet irradiation induced cell death
Mus musculus, Mouse Genome Informatics, Mammalian Phenotype annotations of single-gene genotypes

greater incidence of cell death following exposure to ultraviolet irradiation

Identifier: MP:0008410
Synonyms: decreased cellular resistance to ultraviolet irradiation; increased cellular susceptibility to ultraviolet irradiation
Parent terms: is a increased sensitivity to induced cell death

Genes whose perturbation gives this phenotype (26):
- Abraxas2 (BRISC complex subunit): Abraxas2<tm1.2Bwng>/Abraxas2<tm1.2Bwng> PMID:28860160
- Atr (ataxia telangiectasia and Rad3 related): Atr<tm1Ofc>/Atr<tm1Ofc> PMID:19620979
- Casp3 (caspase 3): Casp3<tm1Flv>/Casp3<tm1Flv> PMID:22949508
- Cdkn1a (cyclin dependent kinase inhibitor 1A): Cdkn1a<tm1Tyj>/Cdkn1a<tm1Tyj> PMID:12952892
- Chd2 (chromodomain helicase DNA binding protein 2): Chd2<Gt(RRBO46)Byg>/Chd2<Gt(RRBO46)Byg> PMID:19137022
- Ddias (DNA damage-induced apoptosis suppressor): Ddias<tm1Enik>/Ddias<tm1Enik> PMID:17515607
- Ercc2 (excision repair cross-complementing rodent repair deficiency, complementation group 2): Ercc2<tm1Jhjh>/Ercc2<tm2(ERCC2)Jhjh> PMID:17020410; Ercc2<tm3Jhjh>/Ercc2<tm3Jhjh> PMID:17020410; Ercc2<tm3Jhjh>/Ercc2<tm3Jhjh> PMID:16904611; 1 more
- Ercc3 (excision repair cross-complementing rodent repair deficiency, complementation group 3): Ercc3<tm2Jhjh>/Ercc3<tm2Jhjh> PMID:19114557
- Ercc4 (excision repair cross-complementing rodent repair deficiency, complementation group 4): Ercc4<tm1Fwa>/Ercc4<tm1Fwa> PMID:14729965
- Ercc6 (excision repair cross-complementing rodent repair deficiency, complementation group 6): Ercc6<tm1Gvh>/Ercc6<tm1Gvh> PMID:9150142; Ercc6<tm1Gvh>/Ercc6<tm1Gvh> PMID:17326724
- Ercc8 (excision repaiross-complementing rodent repair deficiency, complementation group 8): Ercc8<tm1Jhjh>/Ercc8<tm1Jhjh> PMID:12509261
- Hmgn1 (high mobility group nucleosomal binding domain 1): Hmgn1<tm1Mbus>/Hmgn1<tm1Mbus> PMID:12660172; Hmgn1<tm1Mbus>/Hmgn1<+> PMID:12660172
- Ing1 (inhibitor of growth family, member 1): Ing1<tm1Avg>/Ing1<tm1Avg> PMID:16170338
- Jund (jun D proto-oncogene, AP-1 transcription factor subunit): Jund<tm1Mya>/Jund<tm1Mya> PMID:11106750
- Polk (polymerase (DNA directed), kappa): Polk<tm1.1Rsky>/Polk<tm1.1Rsky> PMID:12555660
- Prkdc (protein kinase, DNA activated, catalytic polypeptide): Prkdc<tm1.1Bpcc>/Prkdc<tm1.1Bpcc> PMID:21482716
- Rasa1 (RAS p21 protein activator 1): Rasa1<tm1Wid>/Rasa1<tm1Wid> PMID:22949508
- Rnf168 (ring finger protein 168): Rnf168<Gt(156B6)Cmhd>/Rnf168<Gt(156B6)Cmhd> PMID:21552324; Rnf168<Gt(405F11)Cmhd>/Rnf168<Gt(405F11)Cmhd> PMID:21552324
- Ro60 (Ro60, Y RNA binding protein): Ro60<tm1Woln>/Ro60<tm1Woln> PMID:12788971
- Sirt1 (sirtuin 1): Sirt1<tm1.1Cxd>/Sirt1<tm1.1Cxd> PMID:18835033
- Trp53 (transformation related protein 53): Trp53<tm2.1Dgj>/Trp53<tm2.1Dgj> PMID:20587514
- Usp4 (ubiquitin specific peptidase 4): Usp4<tm1Xilu>/Usp4<tm1Xilu> PMID:21522127
- Usp47 (ubiquitin specific peptidase 47): Usp47<Gt(RRJ301)Byg>/Usp47<Gt(RRJ301)Byg> PMID:19966869
- Vasn (vasorin): Vasn<tm1Zgl>/Vasn<tm1Zgl> PMID:21658601
- Xpa (xeroderma pigmentosum, complementation group A): Xpa<tm1Hvs>/Xpa<tm1Hvs> PMID:17326724; Xpa<tm1Hvs>/Xpa<tm1Hvs> PMID:19114557; Xpa<tm1Tnka>/Xpa<tm1Tnka> PMID:7675085
- Xpc (xeroderma pigmentosum, complementation group C): Xpc<tm1Ecf>/Xpc<tm1Ecf> PMID:12555660
